# L-tyrosine:2-oxoglutarate transaminase activity

Organism: Xenopus tropicalis
Source: Gene Ontology annotations
Aspect: molecular function
Evidence codes: IBA biological aspect of ancestor; IEA electronic annotation

Catalysis of the reaction: L-tyrosine + 2-oxoglutarate = 3-(4-hydroxyphenyl)pyruvate + L-glutamate.

Genes annotated directly (1):
- tat (tyrosine aminotransferase): enables, IEA; IBA

Identifier: GO:0004838
Synonyms: L-tyrosine-2-oxoglutarate transaminase activity; L-tyrosine:2-oxoglutarate aminotransferase activity
Parent terms: is a aromatic-amino-acid:2-oxoglutarate transaminase activity
